Organism: Homo sapiens
Source: Enrichr library Rummagene transcription factors
Set type: gene sets mined from supplementary tables of open-access papers
Resource: https://rummagene.com/

Genes (188):
SGSH, BICDL1, PCDHB14, MAP6, NTNG1, PCSK1N, PLPP3, TGFBR2, GLIPR1, SAT1, DKK2, SLC44A5, KCNH5, FGF18, ACHE, CPE, SLC27A6, MRAP2, BMF, BMPER, PRRX1, ST6GALNAC5, C4B, WSCD1, DCC,
PLCXD3, SLC2A14, DLX2, FAIM2, PWP2, GRIN2A, NTRK3, ACP6, LMTK3, ARX, KCNK2, CDH10, PTPRO, LGR5, GABBR2, APLP1, LGR6, SULF1, CA12, LSAMP, C4B_2, FIBIN, VIT, SRGAP3, SDC2,
DTX4, DLX6, EPHA5, CABCOCO1, BDNF, CTSV, MT2A, PGM2L1, GPRC5C, PPFIA2, MYO1D, CALCRL, PRUNE2, GPNMB, CD34, GABRE, LYNX1, SLC2A3, CNTNAP1, CNR1, RTL5, SLITRK2, GRID2, ACTA2, SCIN,
EGLN3, MEIS2, TTBK1, ELAVL3, CA13, NALCN, SEMA5B, SERPINI1, TMEM255A, ATOH8, GUCY1A2, LGALS3, SCG2, NRXN3, NRCAM, P3H2, BAALC, NR2F1, CXCL13, TMEM158, LRRC7, DUSP8, NWD2, RPRM, CDH8,
ADAMTS19, ZFYVE28, IGFBP4, TMOD1, ADAM28, FAM3C, PLXNA2, CTSL, CCDC184, CA11, PCK1, SYT11, CEND1, PCDH7, LONRF2, ID2, PLCL1, C1QTNF6, ZNF467, DLX5, AKNAD1, BMP6, SYPL2, THSD7A, CHRM3,
CD24, GRIA2, GPRC5A, LYPD6, GRIA3, CD274, FAT3, ACTG2, LYNX1-SLURP2, NR0B1, NPY1R, MT1X, SLC26A11, DCN, LINGO2, NMNAT2, ASPNAT, C4A, SMIM11, ABCA1, KCNF1, BSCL2, SLC1A2, PLCB4, MC1R,
SPOCD1, ELMOD1, NTNG2, UNC5D, AP1S3, SEPTIN3, DKK1, BAIAP3, LRRC4C, NR1H4, KCNH3, DCLK1, COL17A1, RGS11, PORCN, PCDH9, SCN3A, NOTUM, ATP1B2, TPRG1, ADCY8, B3GALT1, MINAR1, EPPK1, BBOX1,
CHRNA9, APLN, HCN2, GABRG3, ID4, GRM7, VSNL1, TMTC4, PCDH20, GPR173, HRK, NTRK2, SPOCK3

Gene set: PMC7412812-13059 2020 2115 MOESM11 ESM.xlsx-All SUZ12-Upregulated In SERBP1 KD AR
Study: PMC7412812
